nadp metabolic process
Homo sapiens, Harmonizome dataset GO Biological Process Annotations

The chemical reactions and pathways involving nicotinamide-adenine dinucleotide phosphate, a coenzyme involved in many redox and biosynthetic reactions; metabolism may be of either the oxidized form, NADP, or the reduced form, NADPH. (Gene Ontology, GO_0006739)

Link: http://amigo.geneontology.org/amigo/term/GO:0006739
Set type: biological process
Association: gene-biological process associations from curated gene annotations
Measurement: association by literature curation

Genes (27):
ASPDH, CYB5R4, DCXR, FMO1, FMO2, G6PD, GCK, GLYR1, H6PD, HIBADH, IDH1, KCNAB2, ME1, NADK, NADK2, NAXE, NOX1, NUDT12, PGD, PGLS, RPE, RPEL1, RPIA, TALDO1, TKT,
TP53I3, TPI1
